Gilles de la Tourette syndrome
Rattus norvegicus, Rat Genome Database disease ontology annotations

A tic disorder that is characterized by multiple physical (motor) tics and at least one vocal (phonic) tic present for more than a year.

Identifier: DOID:11119
Synonyms: chronic motor and vocal tic disorder; combined multiple motor and vocal tic disorder; Gilles de la Tourette's disease; Gilles De La Tourette's Syndrome; GTS; Guinon's disease
Parent terms: is a syndrome; is a tic disorder; is a basal ganglia disease; is a Nervous System Heredodegenerative Disorders
Evidence codes: IEP expression pattern; ISO sequence orthology; ISS sequence or structural similarity

Genes annotated directly (13):
- Celsr3 (cadherin, EGF LAG seven-pass G-type receptor 3): ISO from ClinVar PMID:25590979
- Hcn4 (hyperpolarization activated cyclic nucleotide-gated potassium channel 4): ISO PMID:22683190
- Drd4 (dopamine receptor D4): susceptibility, ISO PMID:25258183
- Drd3 (dopamine receptor D3): ISO from CTD PMID:10523822
- Drd2 (dopamine receptor D2): IEP PMID:19467315 | treatment, IEP PMID:22876458
- Sox5 (SRY-box transcription factor 5): ISO from ClinVar
- Slitrk1 (SLIT and NTRK-like family, member 1): ISO from CTD; ISO from OMIM; ISO from ClinVar PMID:17003809; 1 more
- Met (MET proto-oncogene, receptor tyrosine kinase): ISS from MouseDO
- Tdo2 (tryptophan 2,3-dioxygenase): ISO PMID:8873217
- Mecp2 (methyl CpG binding protein 2): ISO from ClinVar PMID:11007980
- Hdc (histidine decarboxylase): ISO from CTD; ISO from ClinVar PMID:25741868; ISS from MouseDO | susceptibility, ISO from OMIM
- Baiap2 (BAR/IMD domain containing adaptor protein 2): ISO PMID:15303240
- Slc6a3 (solute carrier family 6 member 3): ISS from MouseDO

Shown not to apply (1):
- Drd4 : no association, ISO PMID:8725747
